# negative regulation of odontoblast differentiation

Organism: Bos taurus
Source: Gene Ontology annotations
Aspect: biological process
Evidence codes: ISS sequence or structural similarity

Any process that stops, prevents or reduces the frequency, rate or extent of odontoblast differentiation.

Genes annotated directly (1):
- MSX1 (msh homeobox 1): involved in, ISS

Identifier: GO:1901330
Synonyms: down regulation of odontoblast differentiation; down-regulation of odontoblast differentiation; downregulation of odontoblast differentiation
Parent terms: is a inhibition of neuroepithelial cell differentiation; is a regulation of odontoblast differentiation
Regulates: negatively regulates odontoblast differentiation
